Disease: alpha-thalassemia myelodysplasia syndrome
Species: Rattus norvegicus
Database: Rat Genome Database disease ontology annotations
Description: A syndrome characterized by acquired alpha-thalassemia in association with a multilineage myelodysplasia that has material basis in somatic mutation in the ATRX gene on chromosome Xq21.1.
Identifier: DOID:0112125
Synonyms: acquired HbH disease; acquired hemoglobin H disease; alpha-thalassemia-myelodysplastic syndrome; ATMDS
Parent terms: is a X-linked monogenic disease; is a myelodysplastic syndrome; is a alpha thalassemia
Evidence codes: ISO sequence orthology

Genes annotated directly (1):
- Atrx (ATRX, chromatin remodeler): ISO from CTD; ISO from OMIM; ISO from ClinVar PMID:10632111
